# 14-3-3 protein binding

Organism: Danio rerio
Source: Gene Ontology annotations
Aspect: molecular function
Evidence codes: IBA biological aspect of ancestor; IEA electronic annotation; ISS sequence or structural similarity

Binding to a 14-3-3 protein. A 14-3-3 protein is any of a large family of approximately 30kDa acidic proteins which exist primarily as homo- and heterodimers within all eukaryotic cells, and have been implicated in the modulation of distinct biological processes by binding to specific phosphorylated sites on diverse target proteins, thereby forcing conformational changes or influencing interactions between their targets and other molecules. Each 14-3-3 protein sequence can be roughly divided into three sections: a divergent amino terminus, the conserved core region and a divergent carboxy-terminus. The conserved middle core region of the 14-3-3s encodes an amphipathic groove that forms the main functional domain, a cradle for interacting with client proteins.

Genes annotated directly (4):
- ddit4 (DNA damage inducible transcript 4): enables, IBA
- ppp1r12a (protein phosphatase 1, regulatory subunit 12A): enables, ISS
- ripor2 (RHO family interacting cell polarization regulator 2): enables, ISS
- tbc1d22b (TBC1 domain family, member 22B): enables, IEA

Identifier: GO:0071889
Parent terms: is a protein binding
